# BARHL2 (BarH like homeobox 2)

Organism: Homo sapiens
Source: ChEA3 tissue library, adipose
Content: genes co-expressed with the factor in samples of this tissue

Co-expressed genes (300):
ANKRD26P2, POU5F1P2, RP11-204E4.4, RP11-135M8__A.1, GFRA4, OR2Y1, OR1E3, VN1R9P, BRD7P6, ABCF2P2, TSPY10, RPL7AP61, RP11-378I6.3, OR6B3, SERPINA13P, OR8F1P, DKKL1P1, FAM231C, GARIN3P1, OR4Q2, RP11-101E5.2, RP4-552O12.1, RP3-388N15.2, RP11-775A1.2, BNIP3P2,
AC010153.3, TUBB4BP6, RP1-20N18.4, RP1-154J13.3, RP11-390F10.3, ELL2P2, RPSAP35, SIGLEC31P, MTND2P39, MAGEB16, DEFB126, RP11-344N17.6, RP11-388E23.4, MTND2P7, KRT127P, OR52E8, CBX3P6, RP11-173M1.3, RP11-154D9.1, OR8K3, RP5-891H21.1, OSBPL9P1, TMEM248P1, AC135999.2, ELL2P3,
RP11-983C2.1, OR9K1P, RP11-74M13.6, SLC2AXP1, OR4C10P, FTHL18P, OR5AP2, AC010141.4, OR4C14P, WARS2P1, XXBAC-B33L19.10, RP11-375N15.1, RPS6P23, OR4A13P, FAM231A, OR7E18P, AC009947.5, RP11-74D3.2, OR5AN1, AC006262.11, HMGB1P42, RP11-156J23.1, CTD-2195M18.2, OR13Z3P, HNF4GP1,
KRTAP12-3, SKP1P3, RP11-97N10.1, OR11J2P, CTD-2230M5.3, OR7E108P, OR4A50P, OR4C7P, OR10H1, MRM3P1, AP000648.3, MRGPRX4, GPR32P1, AC024082.3, RFC5P1, Z84721.4, PHB1P14, OR7C2, OR6C6, TSPY3, SUCLA2P2, GS1-54N10.1, OR5H15, OR5AQ1P, RP11-168P6.2,
OR10AG1, RP4-800O15.3, GHC-1077H7.2, RP6-29D12.2, RFESDP1, AP000435.3, RP11-707M1.9, OR4G3P, TRMT112P1, CTC-830E23.1, RP11-247C2.1, GTF2IP2, AC092601.1, RP11-448K10.1, OR11Q1P, CDY2A, MTCYBP8, CTD-3066C23.1, LYZL2, XXBAC-BPG16N22.5, SNRPGP16, RP11-163O19.11, VN1R25P, HMGN2P26, TRBV7-1,
ZNF646P1, KLK9, LELP1, MRPS33P4, AC073465.2, MTCO2P21, PTCD2P1, KRTAP10-13P, PRM1, BPY2, BPY2B, BPY2C, SERBP1P4, OR5F1, RAB28P4, CLUHP11, COL11A2P1, TUBBP11, QTRT1P1, IL17F, HSPD1P15, RP11-89M20.1, FGF3, AC016724.6, AC000362.1,
DEFA9P, RP11-23J9.3, RP1-53C18.3, IRX1P1, NTF6G, U66059.29, RP11-420H19.2, OR10U1P, RP1-60G11.1, RP5-849L7.1, AC016908.1, KRTAP12-1, SLX9P3, TSPY13P, CDY22P, ST6GALNAC2P1, RP11-21G20.4, FMO11P, KRTAP20-3, RP11-483E23.3, RP11-560L11.1, RP11-726G23.12, RP11-226P1.1, KRT18P56, CSHL1,
TRBV23OR9-2, RP3-389A20.2, OR5L2, RP11-90K18.1, LL0XNC01-177E8.2, RP11-536C10.22, CH17-118O6.4, OR4K3, RP1-281E18.1, OR51L1, LIN28AP2, EEF1DP6, GRPEL2P1, CH17-60O17.6, RPL34P3, RP11-492C2.1, MROH4P, OR4C12, MTCO3P41, IGFL1P2, RNF138P2, LARP1BP3, CLDN17, RP4-657M3.2, DEFB4B,
HNRNPCP9, OR6C72P, AP006288.1, OR4N1P, ARL5AP1, HSPE1P23, RP11-143E21.1, ARL2BPP7, RP11-72I18.1, RP11-515C16.7, OR4K16P, RP5-1128N12.2, MRPS35P3, CH507-254M2.6, MTND6P20, TMF1P1, GJE1, RP11-25D10.1, RP11-303G3.10, OR4X1, RP1-142F18.2, RP11-1396O13.13, OR5AW1P, HOMER2P2, RP11-298E10.1,
MARK2P10, KRTAP3-4P, OR7E25P, RP11-795A2.3, RP11-62L10.1, MTND3P24, IFNA10, RP11-15D14.1, DEFB121, PDHA2, AL022344.2, CST13P, RPS3AP1, LL22NC03-75A1.9, RP11-480G7.3, OR4A11P, OR2G6, AC134915.1, DEFB115, PRAMEF33, IQCF6, CTC-327F10.1, RP11-419N10.6, RP11-323K10.1, OR52E1,
RP11-111A24.1, GS1-69O6.1, RP11-726G23.11, RP11-463J7.1, RP5-1012F16.2, RP11-351N4.4, RP11-489C13.1, CTA-369K23.1, RP11-626I20.2, RP11-72M10.7, AC096553.5, RP11-48L13.1, OR10G9, GCSHP2, RP11-432M8.1, KB-1125A3.14, RP11-1315F8.2, FGFR3P6, ELOCP30, RP11-10G15.4, RP11-397K18.1, KRTAP22-1, OR2T12, RP11-227H4.1, RP11-629O19.1,
HLA-DQB3, RP11-603B13.1, RP11-75N20.2, DEFA11P, SALL4P2, NAP1L4P2, H2BC1, FTHL17, CTB-60E11.12, FAM166AP7, RP11-775E10.1, RP11-472F21.1, IGHVII-51-2, AC098817.5, RP4-810F7.1, RP11-747I9.1, RP11-274M17.1, CTC-233O10.1, RP11-552J9.14, OR5W1P, C2orf69P1, RP11-272M24.2, OR8J2, RP11-656A10.1, PHB1P17
